# pachyonychia congenita

Organism: Homo sapiens
Source: Alliance of Genome Resources disease annotations
Evidence codes: IAGP association of genotype and phenotype; IEA electronic annotation

A syndrome that is characterized by hypertrophic nails and hyperkeratosis of the hands and feet and has material basis in gene mutations that result in changes in keratin.

Associated genes (4):
- KRT16 (keratin 16): implicated, IAGP | implicated via orthology, IEA based on Krt16 (Mmu)
- KRT17 (keratin 17): implicated, IAGP
- KRT6A (keratin 6A): implicated, IAGP
- KRT6B (keratin 6B): implicated, IAGP

Identifier: DOID:0050449
Synonyms: congenital pachyonychia; congenital pachyonychias; pachyonychia congenita syndrome; PC-K6A
Parent terms: is a autosomal dominant disease; is a ectodermal dysplasia; is a nail disease
Child terms with annotated genes: steatocystoma multiplex (1)
